Organism: Mus musculus
Source: miEAA, GO Annotations indirect mature

microRNAs (7):
mmu-miR-17-5p mmu-miR-1896 mmu-miR-190a-5p mmu-miR-19b-3p mmu-miR-298-5p mmu-miR-709 mmu-miR-7b-5p

microRNA set: chylomicron assembly (GO:0034378)
